Organism: Candida albicans SC5314
Source: Gene Ontology annotations
Aspect: biological process
Evidence codes: IBA biological aspect of ancestor

Genes annotated directly (2):
- CAALFM_C101590CA (DNA-directed RNA polymerase II subunit RPB2): involved in, IBA
- CAALFM_CR05550CA (DNA-directed RNA polymerase III core subunit): involved in, IBA

Further genes annotated to more specific terms (18):
- CDC68 (chromatin-remodeling protein)
- CAALFM_C112820CA (DNA-directed RNA polymerase core subunit)
- RSC2
- SPT6 (chromatin-remodeling histone chaperone)
- SPT5
- ELA1 (elongin A)
- CTR9
- RSC4
- CRK1 (cyclin-dependent serine/threonine protein kinase)
- CAALFM_C207200WA (DNA-directed RNA polymerase II core subunit)
- SPT4
- RPA135 (DNA-directed RNA polymerase I core subunit)
- CAALFM_CR01950WA (DNA-directed RNA polymerase I subunit)
- CAALFM_C201070WA (DNA-directed RNA polymerase I subunit)
- CAALFM_C101860WA
- RPC19 (DNA-directed RNA polymerase core subunit)
- CAALFM_CR05910WA (uncharacterized protein)
- CAALFM_C111910WA (uncharacterized protein)

GO term: DNA-templated transcription elongation
The extension of an RNA molecule after transcription initiation and promoter clearance at a DNA-dependent RNA polymerase promoter by the addition of ribonucleotides catalyzed by an RNA polymerase.
Identifier: GO:0006354
Synonyms: DNA-dependent transcription, elongation; DNA-templated transcription, elongation; transcription elongation, DNA-dependent; transcriptional elongation, DNA-dependent
Parent terms: is a RNA biosynthetic process; part of DNA-templated transcription
Child terms with annotated genes: maintenance of transcriptional fidelity during transcription elongation (1); transcription elongation by RNA polymerase I (5); transcription elongation by RNA polymerase II (13)
